ADP-ribosylserine-[protein] hydrolase activity
Macaca mulatta, Gene Ontology annotations

Catalysis of the reaction: O-(ADP-D-ribosyl)-L-seryl-[protein] + H2O = ADP-D-ribose + L-seryl-[protein].

Identifier: GO:0140292
Synonyms: ADP-ribosylserine hydrolase activity
Parent terms: is a hydrolase activity, hydrolyzing N-glycosyl compounds; is a catalytic activity, acting on a protein
Aspect: molecular function
Evidence codes: IBA biological aspect of ancestor; IEA electronic annotation

Genes annotated directly (1):
- ADPRS (ADP-ribosylserine hydrolase): enables, IEA; IBA
